Organism: Macaca mulatta
Source: Gene Ontology annotations
Aspect: biological process
Evidence codes: IEA electronic annotation

Genes annotated directly (3):
- CDH26 (cadherin 26): involved in, IEA
- RSAD2 (radical S-adenosyl methionine domain containing 2): involved in, IEA
- STOML2 (stomatin like 2): involved in, IEA

Further genes annotated to more specific terms (29):
- RORA (RAR related orphan receptor A)
- MEN1 (menin 1)
- MYB (MYB proto-oncogene, transcription factor)
- MTOR (mechanistic target of rapamycin kinase)
- AP3B1 (adaptor related protein complex 3 subunit beta 1)
- SPN (sialophorin)
- PDP2 (pyruvate dehydrogenase phosphatase catalytic subunit 2)
- STAT4 (signal transducer and activator of transcription 4)
- KMT2A (lysine methyltransferase 2A)
- PIK3R1 (phosphoinositide-3-kinase regulatory subunit 1)
- GATA3 (GATA binding protein 3)
- BATF (basic leucine zipper ATF-like transcription factor)
- ICOS (inducible T cell costimulator)
- IL10 (interleukin 10)
- IL12B (interleukin 12B)
- IL21 (interleukin 21)
- TBX21 (T-box transcription factor 21)
- IL6 (interleukin 6)
- ASCL2 (achaete-scute family bHLH transcription factor 2)
- ICOSLG (inducible T cell costimulator ligand)
- IRF4 (interferon regulatory factor 4)
- SLAMF6 (SLAM family member 6)
- TOX (thymocyte selection associated high mobility group box)
- TMEM98 (transmembrane protein 98)
- ENTPD7 (ectonucleoside triphosphate diphosphohydrolase 7)
- SEMA4A (semaphorin 4A)
- NXPE3 (neurexophilin and PC-esterase domain family member 3)
- GPR183 (G protein-coupled receptor 183)
- TBK1 (TANK binding kinase 1)

GO term: CD4-positive, alpha-beta T cell activation
The change in morphology and behavior of a CD4-positive, alpha-beta T cell resulting from exposure to a mitogen, cytokine, chemokine, cellular ligand, or an antigen for which it is specific.
Identifier: GO:0035710
Parent terms: is a alpha-beta T cell activation
Child terms with annotated genes: T-helper 1 cell activation (1); CD4-positive, alpha-beta T cell differentiation (29)
